# Gastrinoma

Organism: Homo sapiens
Source: Harmonizome dataset DISEASES Text-mining Gene-Disease Association Evidence Scores 2025
Set type: disease
Association: gene-disease associations from automated text-mining of biomedical literature
Measurement: association by text-mining

A neuroendocrine tumor that results_in an overproduction of gastric acid. (Human Disease Ontology, DOID_5577)

Genes (148):
- GAST (gastrin)
- MEN1 (menin 1)
- SCT (secretin)
- SST (somatostatin)
- PPY (pancreatic polypeptide)
- CHGA (chromogranin A)
- VIP (vasoactive intestinal peptide)
- ATP4A (ATPase H+/K+ transporting subunit alpha)
- ATP12A (ATPase H+/K+ transporting non-gastric alpha2 subunit)
- GCG (glucagon)
- SSTR2 (somatostatin receptor 2)
- SYP (synaptophysin)
- POMC (proopiomelanocortin)
- SSTR5 (somatostatin receptor 5)
- ENO2 (enolase 2)
- INS (insulin)
- DAXX (death domain associated protein)
- PRL (prolactin)
- PTH (parathyroid hormone)
- HRH2 (histamine receptor H2)
- SSTR1 (somatostatin receptor 1)
- NTS (neurotensin)
- ATRX (ATRX chromatin remodeler)
- GHRH (growth hormone releasing hormone)
- JUND (JunD proto-oncogene, AP-1 transcription factor subunit)
- NF1 (neurofibromin 1)
- GRP (gastrin releasing peptide)
- CCKBR (cholecystokinin B receptor)
- CDKN1B (cyclin dependent kinase inhibitor 1B)
- SSTR4 (somatostatin receptor 4)
- PTHLH (parathyroid hormone like hormone)
- SSTR3 (somatostatin receptor 3)
- MTOR (mechanistic target of rapamycin kinase)
- MLN (motilin)
- TSC2 (TSC complex subunit 2)
- GRPR (gastrin releasing peptide receptor)
- GLP1R (glucagon like peptide 1 receptor)
- CHGB (chromogranin B)
- CDKN2C (cyclin dependent kinase inhibitor 2C)
- CDC73 (cell division cycle 73)
- RET (ret proto-oncogene)
- CCK (cholecystokinin)
- SCTR (secretin receptor)
- FOXN3 (forkhead box N3)
- IGF1 (insulin like growth factor 1)
- GHRL (ghrelin and obestatin prepropeptide)
- CASR (calcium sensing receptor)
- CRH (corticotropin releasing hormone)
- GIPR (gastric inhibitory polypeptide receptor)
- CDKN2A (cyclin dependent kinase inhibitor 2A)
- CDX2 (caudal type homeobox 2)
- TP53 (tumor protein p53)
- NCAM1 (neural cell adhesion molecule 1)
- MUTYH (mutY DNA glycosylase)
- CEACAM5 (CEA cell adhesion molecule 5)
- NMBR (neuromedin B receptor)
- MGMT (O-6-methylguanine-DNA methyltransferase)
- BRS3 (bombesin receptor subtype 3)
- TAC1 (tachykinin precursor 1)
- PHLDA3 (pleckstrin homology like domain family A member 3)
- NMB (neuromedin B)
- SMAD4 (SMAD family member 4)
- IFNA1 (interferon alpha 1)
- ISL1 (ISL LIM homeobox 1)
- IFNA2 (interferon alpha 2)
- IGF2 (insulin like growth factor 2)
- SSR2 (signal sequence receptor subunit 2)
- IFNA16 (interferon alpha 16)
- IFNA7 (interferon alpha 7)
- IFNA10 (interferon alpha 10)
- IFNA8 (interferon alpha 8)
- IFNA21 (interferon alpha 21)
- IFNA14 (interferon alpha 14)
- IFNA6 (interferon alpha 6)
- IFNA5 (interferon alpha 5)
- IFNA13 (interferon alpha 13)
- IFNA4 (interferon alpha 4)
- IFNA17 (interferon alpha 17)
- KMT2A (lysine methyltransferase 2A)
- TCHP (trichoplein keratin filament binding)
- TSC1 (TSC complex subunit 1)
- NKX6-3 (NK6 homeobox 3)
- SNED1 (sushi, nidogen and EGF like domains 1)
- DEPDC5 (DEP domain containing 5, GATOR1 subcomplex subunit)
- HDC (histidine decarboxylase)
- INSM1 (INSM transcriptional repressor 1)
- PIK3CA (phosphatidylinositol-4,5-bisphosphate 3-kinase catalytic subunit alpha)
- KRAS (KRas proto-oncogene, GTPase)
- CCKAR (cholecystokinin A receptor)
- NR0B1 (nuclear receptor subfamily 0 group B member 1)
- PTEN (phosphatase and tensin homolog)
- KIT (KIT proto-oncogene, receptor tyrosine kinase)
- AP2S1 (adaptor related protein complex 2 subunit sigma 1)
- AKT1 (AKT serine/threonine kinase 1)
- GNAS (GNAS complex locus)
- NEUROG3 (neurogenin 3)
- PDX1 (pancreatic and duodenal homeobox 1)
- SLC18A2 (solute carrier family 18 member A2)
- GAS1 (growth arrest specific 1)
- RASSF1 (Ras association domain family member 1)
- ALB (albumin)
- PRKAR1A (protein kinase cAMP-dependent type I regulatory subunit alpha)
- CORT (cortistatin)
- GCGR (glucagon receptor)
- PRMT5 (protein arginine methyltransferase 5)
- IGF1R (insulin like growth factor 1 receptor)
- EGF (epidermal growth factor)
- CDKN3 (cyclin dependent kinase inhibitor 3)
- GIP (gastric inhibitory polypeptide)
- CDH1 (cadherin 1)
- CTNNB1 (catenin beta 1)
- UCHL1 (ubiquitin C-terminal hydrolase L1)
- PIK3CG (phosphatidylinositol-4,5-bisphosphate 3-kinase catalytic subunit gamma)
- GPR101 (G protein-coupled receptor 101)
- GCM2 (GCM transcription factor 2)
- IPMK (inositol polyphosphate multikinase)
- PIK3CB (phosphatidylinositol-4,5-bisphosphate 3-kinase catalytic subunit beta)
- PIK3CD (phosphatidylinositol-4,5-bisphosphate 3-kinase catalytic subunit delta)
- CCDC116 (coiled-coil domain containing 116)
- REN (renin)
- KMT2C (lysine methyltransferase 2C)
- SYPL1 (synaptophysin like 1)
- GH1 (growth hormone 1)
- MEA1 (male-enhanced antigen 1)
- BRCA2 (BRCA2 DNA repair associated)
- RBBP5 (RB binding protein 5, histone lysine methyltransferase complex subunit)
- PAX8 (paired box 8)
- VIPR1 (vasoactive intestinal peptide receptor 1)
- IAPP (islet amyloid polypeptide)
- SETD2 (SET domain containing 2, histone lysine methyltransferase)
- MLH1 (mutL homolog 1)
- EGFR (epidermal growth factor receptor)
- KRT7 (keratin 7)
- SDHB (succinate dehydrogenase complex iron sulfur subunit B)
- AIP (AHR interacting HSP90 co-chaperone)
- ADCYAP1 (adenylate cyclase activating polypeptide 1)
- GH2 (growth hormone 2)
- SYPL2 (synaptophysin like 2)
- SDHD (succinate dehydrogenase complex subunit D)
- NEUROD1 (neuronal differentiation 1)
- CHEK2 (checkpoint kinase 2)
- MET (MET proto-oncogene, receptor tyrosine kinase)
- GNA11 (G protein subunit alpha 11)
- ERBB2 (erb-b2 receptor tyrosine kinase 2)
- TKFC (triokinase and FMN cyclase)
- TGM2 (transglutaminase 2)
- COPA (coat protein complex I subunit alpha)
- KRT19 (keratin 19)
